# mc1(WBbt:0003709)

Organism: Caenorhabditis elegans
Source: WormEnrichr library Anatomic Associations WormBase 2018
Set type: genes associated with an anatomical structure

Genes (12):
- cdh-10 (Cadherin domain-containing protein)
- cyp-33E2 (CYtochrome P450 family)
- eat-5 (Innexin eat-5)
- gly-11 (Putative polypeptide N-acetylgalactosaminyltransferase 11)
- ilys-1 (lysozyme)
- inx-10 (Innexin;Innexin-10)
- inx-9 (Innexin)
- lam-3 (Laminin subunit alpha lam-3)
- ooc-5 (Torsin-like protein)
- pax-1 (Paired box protein 1 homolog)
- smf-2 (NRAMP-like transporter smf-2)
- ten-1 (EGF-like domain-containing protein;Teneurin-1;Tox-GHH domain-containing protein)
